Melanocytic nevus
Homo sapiens, Human Phenotype Ontology gene annotations

A oval and round, colored (usually medium-to dark brown, reddish brown, or flesh colored) lesion. Typically, a melanocytic nevus is less than 6 mm in diameter, but may be much smaller or larger.

Identifier: HP:0000995
Synonyms: Beauty mark; Melanocytic naevus; Melanocytic nevi; Nevocellular nevi; Pigmented naevi; Pigmented nevi
Parent terms: is a Nevus
Child terms with annotated genes: Congenital giant melanocytic nevus (7); Numerous congenital melanocytic nevi (1); Hyperpigmented nevi (3)

Genes with this phenotype in their diseases (53):
- PRKAR1A (protein kinase cAMP-dependent type I regulatory subunit alpha): Acrodysostosis (ORPHA:950, occasional); Acrodysostosis 1 with or without hormone resistance (OMIM:101800)
- PTPN11 (protein tyrosine phosphatase non-receptor type 11): Noonan syndrome with multiple lentigines (ORPHA:500, very frequent); Noonan syndrome (ORPHA:648, occasional)
- PCGF2 (polycomb group ring finger 2): turnpenny-fry syndrome (OMIM:618371, 1/2)
- SOS2 (SOS Ras/Rho guanine nucleotide exchange factor 2): Noonan syndrome (ORPHA:648, occasional)
- PTCH1 (patched 1): Gorlin syndrome (ORPHA:377, very frequent)
- CHRNA7 (cholinergic receptor nicotinic alpha 7 subunit): 15q13.3 microdeletion syndrome (ORPHA:199318, occasional)
- PIK3CA (phosphatidylinositol-4,5-bisphosphate 3-kinase catalytic subunit alpha): Congenital infiltrating lipomatosis of the face (ORPHA:583097, occasional); epidermal nevus (OMIM:162900)
- TNFRSF11A (TNF receptor superfamily member 11a): Juvenile Paget disease (ORPHA:2801, occasional)
- SPTBN1 (spectrin beta, non-erythrocytic 1): developmental delay, impaired speech, and behavioral abnormalities (OMIM:619475, 1/29)
- EZH2 (enhancer of zeste 2 polycomb repressive complex 2 subunit): Weaver syndrome (OMIM:277590, 2/3)
- SPRED2 (sprouty related EVH1 domain containing 2): Noonan syndrome (ORPHA:648, occasional)
- RIT1 (Ras like without CAAX 1): Noonan syndrome (ORPHA:648, occasional)
- FGFR3 (fibroblast growth factor receptor 3): Crouzon syndrome-acanthosis nigricans syndrome (OMIM:612247); epidermal nevus (OMIM:162900)
- CDH3 (cadherin 3): Hypotrichosis with juvenile macular degeneration (ORPHA:1573, occasional)
- ERCC5 (ERCC excision repair 5, endonuclease): Xeroderma pigmentosum (ORPHA:910, occasional)
- FGFR2 (fibroblast growth factor receptor 2): Cutis gyrata-acanthosis nigricans-craniosynostosis syndrome (ORPHA:1555, very frequent); Crouzon syndrome (ORPHA:207, occasional)
- RASA2 (RAS p21 protein activator 2): Noonan syndrome (ORPHA:648, occasional)
- ERCC4 (ERCC excision repair 4, endonuclease catalytic subunit): Xeroderma pigmentosum (ORPHA:910, occasional)
- ERCC3 (ERCC excision repair 3, TFIIH core complex helicase subunit): Xeroderma pigmentosum (ORPHA:910, occasional)
- BRAF (B-Raf proto-oncogene, serine/threonine kinase): Noonan syndrome with multiple lentigines (ORPHA:500, very frequent); Noonan syndrome (ORPHA:648, occasional)
- NRAS (NRAS proto-oncogene, GTPase): Linear nevus sebaceus syndrome (ORPHA:2612, very frequent); Noonan syndrome (ORPHA:648, occasional); epidermal nevus (OMIM:162900)
- LZTR1 (leucine zipper like post translational regulator 1): Noonan syndrome (ORPHA:648, occasional); Noonan syndrome 2 (OMIM:605275, 1/1)
- HPS1 (HPS1 biogenesis of lysosomal organelles complex 3 subunit 1): Hermansky-Pudlak syndrome 1 (OMIM:203300)
- RRAS2 (RAS related 2): Noonan syndrome (ORPHA:648, occasional)
- SUFU (SUFU negative regulator of hedgehog signaling): Gorlin syndrome (ORPHA:377, very frequent)
- FKBP10 (FKBP prolyl isomerase 10): Kuskokwim syndrome (ORPHA:1149, occasional)
- PDE4D (phosphodiesterase 4D): Acrodysostosis (ORPHA:950, occasional)
- RAF1 (Raf-1 proto-oncogene, serine/threonine kinase): Noonan syndrome with multiple lentigines (ORPHA:500, very frequent); Noonan syndrome (ORPHA:648, occasional)
- XPC (XPC complex subunit, DNA damage recognition and repair factor): Xeroderma pigmentosum (ORPHA:910, occasional)
- EED (embryonic ectoderm development): Cohen-Gibson syndrome (OMIM:617561, 1/1)
- PTEN (phosphatase and tensin homolog): Cowden syndrome (ORPHA:201, frequent)
- BLOC1S5 (biogenesis of lysosomal organelles complex 1 subunit 5): Hermansky-Pudlak syndrome 11 (OMIM:619172, 1/2)
- NFIX (nuclear factor I X): Marshall-Smith syndrome (OMIM:602535, 1/2)
- SOS1 (SOS Ras/Rac guanine nucleotide exchange factor 1): Noonan syndrome (ORPHA:648, occasional)
- RBM28 (RNA binding motif protein 28): ANE syndrome (OMIM:612079)
- AKT1 (AKT serine/threonine kinase 1): Proteus syndrome (ORPHA:744, very frequent)
- CBL (Cbl proto-oncogene): Noonan syndrome (ORPHA:648, occasional)
- ERCC2 (ERCC excision repair 2, TFIIH core complex helicase subunit): Xeroderma pigmentosum (ORPHA:910, occasional)
- TP63 (tumor protein p63): ADULT syndrome (ORPHA:978, very frequent)
- MRAS (muscle RAS oncogene homolog): Noonan syndrome (ORPHA:648, occasional)
- RRAS (RAS related): Noonan syndrome (ORPHA:648, occasional)
- ROR2 (ROR family WNT receptor 2): autosomal recessive Robinow syndrome (OMIM:268310, 4/20)
- TNFRSF11B (TNF receptor superfamily member 11b): Juvenile Paget disease (ORPHA:2801, occasional)
- DDB2 (damage specific DNA binding protein 2): Xeroderma pigmentosum (ORPHA:910, occasional)
- XPA (XPA, DNA damage recognition and repair factor): Xeroderma pigmentosum (ORPHA:910, occasional)
- PTCH2 (patched 2): Gorlin syndrome (ORPHA:377, very frequent)
- TAF4 (TATA-box binding protein associated factor 4): intellectual developmental disorder, autosomal dominant 73 (OMIM:620450, 1/1)
- TYR (tyrosinase): Oculocutaneous albinism type 1B (ORPHA:79434, frequent)
- SUZ12 (SUZ12 polycomb repressive complex 2 subunit): Imagawa-Matsumoto syndrome (OMIM:618786, 2/13)
- FBN1 (fibrillin 1): progeroid and marfanoid aspect-lipodystrophy syndrome (OMIM:616914, 1/1)
- KRAS (KRas proto-oncogene, GTPase): Linear nevus sebaceus syndrome (ORPHA:2612, very frequent); Noonan syndrome (ORPHA:648, occasional)
- HRAS (HRas proto-oncogene, GTPase): Linear nevus sebaceus syndrome (ORPHA:2612, very frequent); Phakomatosis pigmentokeratotica (ORPHA:2874, occasional); epidermal nevus (OMIM:162900)
- IGF2 (insulin like growth factor 2): Silver-Russell syndrome 3 (OMIM:616489)

Further genes annotated to more specific terms (5):
ZEB2, ALK, MC1R, OCA2, SOX5
